PTCH1
Homo sapiens, Enrichr library BioPlex 2017

Set type: proteins that physically interact with the named protein or belong to its complex
Resource: http://bioplex.hms.harvard.edu/

Genes (57):
ABCA2 ABHD14A ARSK ASPH B4GALT1 B4GALT7 BPNT2 BTN2A1 CACNA2D1 CACNA2D2 CEMIP2 CHST12 CHST14 CHST3 CHSY1 CNNM1 CNTNAP3 COCH COL18A1 DHFR2 EGFR ENPP1 EXT1 GALNT18 GCNT1
HLA-A HLA-C ITGA4 ITGA6 ITGA7 ITGAV LRFN3 MAN2A1 MGAT5 NDST2 NETO2 NPTX1 PAM PDF PLXNB2 POFUT4 POMGNT2 PXYLP1 RNF130 SEMA6A SPPL2B ST3GAL4 ST3GAL6 ST6GALNAC3 ST8SIA4
SULF2 TGFBR3 TMEM132A TPST2 TTC17 UGT3A2 UGT8
